median cleft lip
Homo sapiens, Harmonizome dataset HPO Gene-Disease Associations

A type of cleft lip presenting as a midline (median) gap in the upper lip. (Human Phenotype Ontology, HP_0000161)

Link: http://compbio.charite.de/hpoweb/showterm?id=HP:0000161
Set type: phenotype
Association: gene-phenotype associations by mapping disease genes to disease phenotypes
Measurement: association by data aggregation

Genes (17):
- HYLS1 (HYLS1 centriolar and ciliogenesis associated)
- RIPK4 (receptor interacting serine/threonine kinase 4)
- TGIF1 (TGFB induced factor homeobox 1)
- SNX3 (sorting nexin 3)
- PTCH1 (patched 1)
- OFD1 (OFD1 centriole and centriolar satellite protein)
- SIX3 (SIX homeobox 3)
- GJA1 (gap junction protein alpha 1)
- ALX3 (ALX homeobox 3)
- DYNC2I2 (dynein 2 intermediate chain 2)
- NEK1 (NIMA related kinase 1)
- DDX59 (DEAD-box helicase 59)
- IFT80 (intraflagellar transport 80)
- TCTN3 (tectonic family member 3)
- DYNC2I1 (dynein 2 intermediate chain 1)
- WDR35 (WD repeat domain 35)
- DYNC2H1 (dynein cytoplasmic 2 heavy chain 1)
